Phenotype: Receptive language delay
Species: Homo sapiens
Database: Human Phenotype Ontology gene annotations
Description: A delay in the acquisition of the ability to understand the speech of others.
Identifier: HP:0010863
Parent terms: is a Delayed speech and language development
Child terms with annotated genes: Moderate receptive language delay (4); Severe receptive language delay (2)

Genes with this phenotype in their diseases (12):
- AGO2 (argonaute RISC catalytic component 2): Lessel-Kreienkamp syndrome (OMIM:619149, 13/13)
- ALMS1 (ALMS1 centrosome and basal body associated protein): Alström syndrome (ORPHA:64, frequent)
- ATP9A (ATPase phospholipid transporting 9A): neurodevelopmental disorder with poor growth and behavioral abnormalities (OMIM:620242, 3/3)
- CNTNAP2 (contactin associated protein 2): cortical dysplasia-focal epilepsy syndrome (OMIM:610042, 1/1); CNTNAP2-related developmental and epileptic encephalopathy (ORPHA:163681, occasional)
- FLCN (folliculin): Potocki-Lupski syndrome (OMIM:610883)
- FOXP2 (forkhead box P2): Isolated childhood apraxia of speech (ORPHA:209908, frequent)
- GRHL3 (grainyhead like transcription factor 3): Cleft velum (ORPHA:99772, frequent)
- KICS2 (KICSTOR subunit 2): autosomal recessive intellectual developmental disorder 83 (OMIM:621100, 4/4)
- MSL2 (MSL complex subunit 2): Karayol-Borroto-Haghshenas neurodevelopmental syndrome (OMIM:620985, 1/1)
- PAK1 (p21 (RAC1) activated kinase 1): intellectual developmental disorder with macrocephaly, seizures, and speech delay (OMIM:618158, 2/2)
- RAI1 (retinoic acid induced 1): Potocki-Lupski syndrome (OMIM:610883)
- UBB (ubiquitin B): Cleft velum (ORPHA:99772, frequent)

Genes in whose patients this phenotype was looked for and not seen (1):
- RAP1GDS1 (Rap1 GTPase-GDP dissociation stimulator 1): Alfadhel syndrome (OMIM:620655, 0/4)

Further genes annotated to more specific terms (6):
- AFG2A (AAA ATPase AFG2A)
- EHMT1 (euchromatic histone lysine methyltransferase 1)
- GNB1 (G protein subunit beta 1)
- KMT2C (lysine methyltransferase 2C)
- LRRC7 (leucine rich repeat containing 7)
- SH2B1 (SH2B adaptor protein 1)
